Gene list: Malignant epithelial tumor of salivary glands ORPHA:276145
Species: Homo sapiens
Database: Enrichr library Orphanet Augmented 2021
Set type: genes associated with a disease
Resource: http://www.orphadata.org/

Genes (101):
PCDH18 HSPA12A FHOD3 PCDHB7 PLS3 WASF3 BOC PRICKLE2 CACNA2D1 PCDHB5 PDZRN3 PARD3B SCARA3 NR2F2 DDAH1 LRCH2 DZIP1 PHLDB1 ANTXR1 FAT4 ARNT2 COL4A2 TMEM98 AMOTL2 CAP2
TPM1 YAP1 TRAM1L1 COL4A1 RBFOX2 PLCB4 DPYSL3 PRKD1 FBXL7 RASSF8 PTPRG FIGN GPR176 PARVA COL6A1 PYGO1 LIMCH1 TEAD1 GLI3 SLC16A2 FARP1 FKBP9 FN1 LIFR GULP1
MAGI1 TJP1 LRIG3 TMEM47 PABPC5 CALD1 MAP1B FNDC4 GPC6 TUB FKBP10 CDH2 PTPN21 ROBO1 ARHGEF25 IGFBP5 CADPS2 MPDZ ADAMTS1 TANC1 DOCK1 PCDHB15 FSTL1 EML1 SLIT2
NCKAP1 SGCB GJA1 PFN2 ADGRL2 COL5A2 MMP16 CPE SNX7 NUAK1 AADAT NLGN1 LAMB1 ID4 ZFHX4 SMARCA1 ENAH APBB2 TUSC3 GNG12 LARP6 SH3D19 FAT1 FERMT2 SFRP1
CHST3
